Gene list: epicatechin gallate
Species: Homo sapiens
Database: Harmonizome dataset CTD Gene-Chemical Interactions
Link: http://ctdbase.org/detail.go?type=chem&acc=C062669
Set type: chemical
Association: gene-chemical associations by manual literature curation
Measurement: association by literature curation

Genes (12):
AKT1, HRAS, ACTB, NR1H4, BCL2L1, CYP1A1, CASP3, TOP2A, MAPK3, MAPK1, PTGS1, BAD
